intermediate stratum of m2B
Mus musculus (genes given as human orthologs), Harmonizome dataset Allen Brain Atlas Adult Mouse Brain Tissue Gene Expression Profiles

Set type: tissue
Association: gene-tissue associations by differential expression of gene across tissues
Measurement: gene expression by in situ hybridization

High expression (143):
- EXD1 (exonuclease 3'-5' domain containing 1)
- LRRC61 (leucine rich repeat containing 61)
- MOS (MOS proto-oncogene, serine/threonine kinase)
- SLC37A2 (solute carrier family 37 member 2)
- GLTPD2 (glycolipid transfer protein domain containing 2)
- CEP43 (centrosomal protein 43)
- CGAS (cyclic GMP-AMP synthase)
- FAM169A (family with sequence similarity 169 member A)
- LMLN (leishmanolysin like peptidase)
- IL33R (interleukin 33 receptor)
- CYP2F1 (cytochrome P450 family 2 subfamily F member 1)
- AWAT2 (acyl-CoA wax alcohol acyltransferase 2)
- SLC9B2 (solute carrier family 9 member B2)
- CXCL2 (C-X-C motif chemokine ligand 2)
- CLPTM1L (CLPTM1 like)
- TEX36 (testis expressed 36)
- PLCXD3 (phosphatidylinositol specific phospholipase C X domain containing 3)
- PTGER2 (prostaglandin E receptor 2)
- DNAH8 (dynein axonemal heavy chain 8)
- WDR75 (WD repeat domain 75)
- CETN1 (centrin 1)
- CCDC89 (coiled-coil domain containing 89)
- TEDDM1 (transmembrane epididymal protein 1)
- LOC100506944
- GPR20 (G protein-coupled receptor 20)
- MBOAT1 (membrane bound glycerophospholipid O-acyltransferase 1)
- SLFNL1 (schlafen like 1)
- SLC13A1 (solute carrier family 13 member 1)
- VPS33B (VPS33B late endosome and lysosome associated)
- PPARA (peroxisome proliferator activated receptor alpha)
- AGTR2 (angiotensin II receptor type 2)
- MPL (MPL proto-oncogene, thrombopoietin receptor)
- NPAS1 (neuronal PAS domain protein 1)
- PMS1 (PMS1 homolog 1, mismatch repair system component)
- SHD (Src homology 2 domain containing transforming protein D)
- INVS (inversin)
- CHCHD2 (coiled-coil-helix-coiled-coil-helix domain containing 2)
- BLOC1S6 (biogenesis of lysosomal organelles complex 1 subunit 6)
- SLC35H1 (solute carrier family 35 member H1)
- SEC24A (SEC24 homolog A, COPII component)
- BCAS1 (brain enriched myelin associated protein 1)
- RIGI (RNA sensor RIG-I)
- NAA50 (N-alpha-acetyltransferase 50, NatE catalytic subunit)
- SLC4A9 (solute carrier family 4 member 9)
- NIPAL2 (NIPA like domain containing 2)
- LRRCC1 (leucine rich repeat and coiled-coil centrosomal protein 1)
- RBPJ (recombination signal binding protein for immunoglobulin kappa J region)
- ITGAD (integrin subunit alpha D)
- RPL12 (ribosomal protein L12)
- CPA5 (carboxypeptidase A5)
- PAX5 (paired box 5)
- SPACA9 (sperm acrosome associated 9)
- SNTB2 (syntrophin beta 2)
- REC114 (REC114 meiotic recombination protein)
- NECAP1 (NECAP endocytosis associated 1)
- TMEM154 (transmembrane protein 154)
- LIX1 (limb and CNS expressed 1)
- XPNPEP2 (X-prolyl aminopeptidase 2)
- GJD3 (gap junction protein delta 3)
- APOC4 (apolipoprotein C4)
- SV2A (synaptic vesicle glycoprotein 2A)
- ZNF384 (zinc finger protein 384)
- MBD5 (methyl-CpG binding domain protein 5)
- PAFAH1B3 (platelet activating factor acetylhydrolase 1b catalytic subunit 3)
- FYTTD1 (forty-two-three domain containing 1)
- MRPL21 (mitochondrial ribosomal protein L21)
- MOB3A (MOB kinase activator 3A)
- SNX13 (sorting nexin 13)
- RBPJL (recombination signal binding protein for immunoglobulin kappa J region like)
- TCERG1 (transcription elongation regulator 1)
- KIF3A (kinesin family member 3A)
- PCNP (PEST proteolytic signal containing nuclear protein)
- PDILT (protein disulfide isomerase like, testis expressed)
- DLX4 (distal-less homeobox 4)
- ANXA10 (annexin A10)
- COMMD9 (COMM domain containing 9)
- CHRNB3 (cholinergic receptor nicotinic beta 3 subunit)
- NANOS3 (nanos C2HC-type zinc finger 3)
- MRGBP (MRG domain binding protein)
- SPEM1 (spermatid maturation 1)
- NPFF (neuropeptide FF-amide peptide precursor)
- SLC18A2 (solute carrier family 18 member A2)
- ZNF106 (zinc finger protein 106)
- LRRC24 (leucine rich repeat containing 24)
- GCH1 (GTP cyclohydrolase 1)
- EVA1C (eva-1 homolog C)
- PIGL (phosphatidylinositol glycan anchor biosynthesis class L)
- CAND1 (cullin associated and neddylation dissociated 1)
- RCE1 (Ras converting CAAX endopeptidase 1)
- SLC6A3 (solute carrier family 6 member 3)
- ENO3 (enolase 3)
- NMRK2 (nicotinamide riboside kinase 2)
- HINT3 (histidine triad nucleotide binding protein 3)
- TMEM81 (transmembrane protein 81)
- S100A9 (S100 calcium binding protein A9)
- BLOC1S5 (biogenesis of lysosomal organelles complex 1 subunit 5)
- BBS4 (Bardet-Biedl syndrome 4)
- GSDME (gasdermin E)
- TEX35 (testis expressed 35)
- ARMCX6 (armadillo repeat containing X-linked 6)
- GORAB (golgin, RAB6 interacting)
- GIMAP6 (GTPase, IMAP family member 6)
- EN1 (engrailed homeobox 1)
- IPO11 (importin 11)
- E2F2 (E2F transcription factor 2)
- PRSS36 (serine protease 36)
- APOL2 (apolipoprotein L2)
- KCNS3 (potassium voltage-gated channel modifier subfamily S member 3)
- DNAI1 (dynein axonemal intermediate chain 1)
- ZCWPW2 (zinc finger CW-type and PWWP domain containing 2)
- DNAAF2 (dynein axonemal assembly factor 2)
- IL1B (interleukin 1 beta)
- C9orf72 (C9orf72-SMCR8 complex subunit)
- PRDX2 (peroxiredoxin 2)
- PPIF (peptidylprolyl isomerase F)
- SPSB2 (splA/ryanodine receptor domain and SOCS box containing 2)
- ALDH1L1 (aldehyde dehydrogenase 1 family member L1)
- ALDH5A1 (aldehyde dehydrogenase 5 family member A1)
- ALDH1A1 (aldehyde dehydrogenase 1 family member A1)
- ZNF169 (zinc finger protein 169)
- PPARGC1A (PPARG coactivator 1 alpha)
- SLC7A13 (solute carrier family 7 member 13)
- HSPA9 (heat shock protein family A (Hsp70) member 9)
- FNDC10 (fibronectin type III domain containing 10)
- SELE (selectin E)
- MSC (musculin)
- MTMR2 (myotubularin related protein 2)
- COASY (Coenzyme A synthase)
- COLGALT2 (collagen beta(1-O)galactosyltransferase 2)
- BBS5 (Bardet-Biedl syndrome 5)
- TXNRD1 (thioredoxin reductase 1)
- PLXNA1 (plexin A1)
- MMP27 (matrix metallopeptidase 27)
- RIDA (reactive intermediate imine deaminase A)
- ELAVL2 (ELAV like RNA binding protein 2)
- BCL2 (BCL2 apoptosis regulator)
- ELMOD1 (ELMO domain containing 1)
- MICOS10 (mitochondrial contact site and cristae organizing system subunit 10)
- GALNT4 (polypeptide N-acetylgalactosaminyltransferase 4)
- OR4C3 (olfactory receptor family 4 subfamily C member 3)
- MIF (macrophage migration inhibitory factor)
- PTTG1 (PTTG1 regulator of sister chromatid separation, securin)
- FREY1 (Frey regulator of sperm-oocyte fusion 1)

Low expression (151):
PLEK, PKD1L3, PRKCA, LY96, ADAMTS15, STRC, ALKBH1, PCDHGB2, PCDHGB3, MYBPC2, G2E3, FGF17, NRAS, FNDC3B, CENPI, ADAMTS8, DDX3Y, MYH3, SOCS6, P2RX2, HOXB3, HOXD13, OR51A7, SERP1, LIPN,
TXNDC2, FOXO1, SLC46A1, ANKDD1B, CCNB2, NALCN, SP7, CAPG, DCPH1, GEMIN4, SPMIP8, OOSP2, CLDN10, ISLR2, ALPI, ITGA8, SLC16A7, KDM8, QRFP, HIPK4, C6orf15, NXNL2, AXIN2, AMPD1, FBXO6,
CEP112, MZF1, MCM6, IFI44L, TIPE1, ZIC1, CLDN18, RFX2, PRSS58, MRGPRX2, CRIP1, PRELID2, CFAP54, OR9Q1, SLC7A7, F10, NME8, EGFL6, CDH26, POLR2G, ETFBKMT, DUSP23, FGFBP3, CPLX4, PARP9,
SEC31B, MYL12B, DMRTA1, PSMD8, SLC39A8, FAM162B, CA5B, SKA1, USP46, SP110, TGFB1I1, PKHD1, TAS2R41, SPACA1, HDC, FGF2, TEKT3, UGT2B10, CA13, PTPRR, COX7A1, WFDC9, RELN, EIF4EBP2, ATP10B,
KRT28, CFAP44, RNF20, IZUMO1, TNFSF15, RBP1, MAGT1, GRAP, EFHC1, IL2RB, CNOT4, CSRP2, FBXO47, AMER3, MPIG6B, METTL22, MNMIP1, YIPF7, ACAP3, REM2, SYCE1, RAMP1, TTR, TSACC, HTR5A,
FAIM, LARP1, PCDHGA4, HTR7, TIGD5, JPT2, CTDSP1, SYCP2, FOXC1, TAS2R31, THEMIS, RDH5, C1orf53, SH3TC1, MERTK, SKAP1, DPYD, IL18, CEP57L1, ATP7A, ARID5A, RAG1, TCTN2, CATSPER1, MPEG1,
BCDIN3D
